Gene list: Rutoside
Species: Homo sapiens
Database: Enrichr library IDG Drug Targets 2022
Set type: protein targets of a drug or compound
Resource: https://drugcentral.org/

Genes (10):
ACHE, ADRA2A, ADRA2C, AKR1B1, ALB, CHRM5, EPHX2, KDM1A, NMUR2, XDH
